# 10-hydroxy-9-(phosphonooxy)octadecanoate phosphatase activity

Organism: Rattus norvegicus
Source: Gene Ontology annotations
Aspect: molecular function
Evidence codes: IEA electronic annotation; ISO sequence orthology

Catalysis of the reaction: (9S,10S)-10-hydroxy-9-(phosphonooxy)octadecanoate + H2O = (9S,10S)-9,10-dihydroxyoctadecanoate + phosphate.

Genes annotated directly (1):
- Ephx2 (epoxide hydrolase 2): enables, IEA; ISO

Identifier: GO:0033885
Synonyms: (9S,10S)-10-hydroxy-9-(phosphonooxy)octadecanoate phosphohydrolase activity
Parent terms: is a phosphatase activity
